histone demethylase activity (H3-K9 specific) (GO:0032454)
Danio rerio, FishEnrichr library GO Molecular Function 2018

Set type: genes annotated to a Gene Ontology molecular function

Genes (11):
- jmjd1ca (jumonji domain containing 1Ca)
- jmjd1cb (jumonji domain containing 1Cb)
- kdm3b (lysine demethylase 3B)
- kdm4aa (lysine demethylase 4A a)
- kdm4ab (lysine demethylase 4A b)
- kdm4b (lysine demethylase 4B)
- kdm4c (lysine demethylase 4C)
- kdm7aa (lysine demethylase 7A a)
- kdm7ab (lysine demethylase 7A b)
- phf2 (PHD finger protein 2)
- phf8 (PHD finger protein 8)
